Organism: Homo sapiens
Source: Harmonizome dataset GO Biological Process Annotations
Set type: biological process
Association: gene-biological process associations from curated gene annotations
Measurement: association by literature curation

Genes (20):
BNIP3, BNIP3L, CHEK2, CLN8, CPA2, DAB2IP, DENND3, HTRA2, MAGEC2, PCSK9, PPT1, PRKN, RAB12, RAB7A, RIPK1, RNF5, SIAH2, SPATA18, UBE2G1, UBE2G2

Gene list: cellular protein catabolic process
The chemical reactions and pathways resulting in the breakdown of a protein by individual cells. (Gene Ontology, GO_0044257)
Link: http://amigo.geneontology.org/amigo/term/GO:0044257
